CTD Gene-Chemical Interactions
Organism: Homo sapiens
Source: Harmonizome
Chemical-gene interactions curated from literature

SP 303: CFTR
fluorescein glucuronide: UGT2B15
Phytochemicals: CASP3, TP53
amlexanox: FGF1
O,O-diethylphosphorylcholine iodide: ASPA
1,2,3,4-tetrahydro-1-(phenylmethyl)isoquinoline: SNCA
4-(4-((2',3',4',6'-tetra-O-acetylglucopyranosyl)thiomethyl)-5-iodo-1-H-1,2,3-triazol-1-yl)benzenesulfonamide: CA12, CA2, CA9
2,4,5-trihydroxyphenylalanine quinone: AOC1
Snake Venoms: CAT
3-fluoro-5-(2-(2-(fluoromethyl)thiazol-4-yl)ethynyl)benzonitrile: GRM5
diethoxyphosphoryloxymethyl butanoate: CDKN1A, TP53
Zirconium: IL18
  A titanium group element atom that has formula Zr. (Chemical Entities of Biological Interest Ontology, CHEBI_33342)
aphidicolin glycinate: TIMP3
diethyl malate: MAPK1, MAPK3
7-(3,4-difluorophenoxy)-4-(1H-imidazol-1-ylmethyl)-2H-chromen-2-one: CYP19A1
cholest-4-en-3-one: AKR1D1
  A cholestanoid that is cholest-4-ene substituted by an oxo group at position 3. (Chemical Entities of Biological Interest Ontology, CHEBI_16175)
cuprous chloride: AKT1, NQO1, S100A13, TF
5-(3-(4-benzylpiperidin-1-yl)prop-1-ynyl)-1,3-dihydrobenzoimidazol-2-((11)C)one: GRIN2B
4-(benzothiazol-2-yl)-4-hydroxy-2,5-cyclohexadien-1-one: CASP3
1-pentene-3-one: PTGR1
cholest-8(14)-en-3-ol-15-one: HMGCR
1,7-diphenyl-5-heptene-3-one: ESR1, MKI67
phenalen-1-one: TRPA1
6-(bromomethylene)tetrahydro-3-(1-naphthaleneyl)-2H-pyran-2-one: ALOX5, PLA2G6, TRPM8
1-(1H-indol-3-yl)-3-(3H-indol-3-ylidene)propan-2-one: AHR
3-(3,4,5-trimethoxybenzylidene)-5-carboethoxyindolin-2-one: CCNB1, CDC25C, CDK1, CYCS
5-(4-ethylbenzylidene)-2-thioxothiazolidin-4-one: BIN1, CAD, MYC, RHOB, RRM2, ZBTB17
1H-(1,2,3)oxadiazolo(4,4-a)quinoxalin-1-one: CASP3
2-(1-hydroxy-4-oxocyclohexa-2,5-dienyl)pyran-4-one: MAPK1, MAPK3, STAT3
palladium chloride: P2RX2
